Organism: Homo sapiens
Source: Enrichr library Rummagene signatures
Set type: gene sets mined from supplementary tables of open-access papers
Resource: https://rummagene.com/

Labelled down (169):
GPR101 NOL4L SLAMF9 EXOSC5 LPL SLC1A6 OTC TERT TEX15 BFSP2 SLC25A19 VIRMA OR8D2 FRMD3 OLFML1 NOB1 SCTR KISS1R MIER3 SRM SOX8 HOXB6 CMSS1 LYPLA1 GLB1L2
RIPPLY2 CYP2C19 ZDHHC23 ARPP21 GRB14 CYP2C9 P2RX5 SCGB2A2 RFC1 PAQR5 BPIFA3 TMSB4X POU2AF1 RCBTB1 DUSP2 MCOLN2 PAK4 ZNF354C PLCZ1 CORIN TTBK1 B3GNT4 MYOC RRP9 ERI2
HCN2 NLRP2 POLR1E HYCC2 KCTD12 THUMPD1 GLDC CRTC1 KCNK2 NLE1 SLC6A8 ACER3 GPR63 NOLC1 FTSJ1 CAMKV PAX8 PTPRZ1 BLM DNAH11 SLC16A14 LIN28B MYBBP1A PHYHD1 NPM3
NT5C1A ENG OR2H2 MATK CCND2 TRPV3 EP400 SLC7A5 SLC19A3 JPH1 TBX22 BTLA IFRD2 RGS8 SLC2A2 CCDC87 TMEM52 POLR3G CD320 CNDP1 TMEM37 PROK2 NME8 RASGRP1 DUSP9
TMEM132E SCGB2A1 GIMAP6 KIF5A DNAI7 MPZL3 COBL NLRP7 ACTL9 SLC29A1 COLQ ARC OLIG2 SLC16A9 TXLNG SYNGR2 SUSD6 MCRIP2 C1QTNF9 RPL3L DSPP CNTNAP2 AVPR1B SNX20 GABRA2
PTPRG SLC2A1 THBS2 KCNJ8 JAG2 MPHOSPH9 CTSL ROM1 LPAR3 TAC1 WFDC12 H1-8 H2AP ANKLE1 PLD6 FAM216A TTC12 BMPR1A GABRA5 SLC6A15 ZNF3 EPCAM MYL2 TRH KRT12
NPW LYAR ARR3 MTARC1 NFKBIL1 KCNN2 SLC16A10 CYP2C18 HOXD13 CTSV C1QTNF9B UBR2 RNF125 GNL3 RCC1 ALDOA LONRF3 SLC27A2 ZNF367

Set: PMC9301135-DataSheet1.xlsx-down Genes After TF pertrubatio-Unnamed 11
Study: PMC9301135
